# autosomal recessive congenital nystagmus 8

Organism: Xenopus tropicalis
Source: Alliance of Genome Resources disease annotations
Evidence codes: IEA electronic annotation

An autosomal recessive congenital nystagmus characterized by the presence of bilateral horizontal nystagmus in the absence of other neurologic signs or symptoms and that has material basis in homozygous mutation in the ROBO1 gene on chromosome 3p12.3.

Associated genes (1):
- robo1 (roundabout guidance receptor 1): implicated via orthology, IEA based on ROBO1 (Hsa)

Identifier: DOID:0061178
Synonyms: congenital nystagmus 8; congenital nystagmus 8, autosomal recessive; NYS8
Parent terms: is a autosomal recessive congenital nystagmus
